Organism: Drosophila melanogaster
Source: Gene Ontology annotations
Aspect: molecular function
Evidence codes: IBA biological aspect of ancestor; IDA direct assay; IEA electronic annotation; IMP mutant phenotype; ISS sequence or structural similarity; NAS non-traceable author statement; TAS traceable author statement

Genes annotated directly (26):
- Akap200 (A kinase anchor protein 200): enables, IDA PMID:10480937
- by (blistery): enables, IDA PMID:15030759
- Septin4 (Septin 4): enables, IDA PMID:38728140
- psidin (phagocyte signaling impaired): enables, IDA (positively regulates lamellipodium assembly; part of sensory neuron axon guidance) PMID:23152593
- Septin2 (Septin 2): enables, IDA PMID:38728140
- sn (singed): enables, IEA; ISS; IBA
- pnut (peanut): enables, IDA PMID:38728140
- Tm1 (Tropomyosin 1): enables, IDA PMID:21406550; IBA
- Septin1 (Septin 1): enables, IDA PMID:38728140
- sals (sarcomere length short): enables, IDA PMID:18061565
- jar (jaguar): enables, IDA PMID:16571671; IEA
- DCP2 (Decapping protein 2): enables, IDA PMID:32007453
- Septin5 (Septin 5): enables, IDA PMID:38728140
- Swip-1 (Swiprosin-1): enables, IDA (part of actin crosslink formation) PMID:35524157; TAS PMID:36727484
- osp (outspread): enables, ISS; IBA
- scra (scraps): enables, IDA PMID:7559773
- Abp1: enables, IDA PMID:22467854; IBA
- beta-Spec (beta Spectrin): enables, IBA; IEA
- bnk (bottleneck): enables, IDA (part of actin filament bundle assembly) PMID:31253650
- dachs (dachs): enables, IDA PMID:24393048
- pod1 (pod1 coronin): enables, IDA PMID:12948445; IBA
- Shrm (Shroom): enables, IMP PMID:20549743; IEA; IBA
- bif (bifocal): enables, IDA PMID:16280124
- Actn (alpha actinin): enables, IMP PMID:1734023; IBA
- Vrp1 (Verprolin 1): enables, IDA PMID:17419995
- Mhcl (Myosin heavy chain-like): enables, IDA PMID:21498886; IBA

Genes annotated directly: enables, IEA; IBA (8):
- alpha-Cat (alpha Catenin)
- Fim (Fimbrin)
- fliI (flightless I)
- Gel (Gelsolin)
- Mhc (Myosin heavy chain)
- qua (quail)
- Svil (Supervillin)
- zip (zipper)

Genes annotated directly: enables, IBA (39):
Actn3, alpha-Spec, Arpc2, Arpc4, CG3588, CG5023, CG6873, CG6891, CG7744, CG9288, Chd64, coro, Cortactin, cpa, cpb, Dys, Ehbp1, f, Fhos, flr, Frl, Hip1, hts, kst, Lasp,
lva, MICAL-like, Mp20, Msp300, mwh, pigs, Spn, Spt, Sry-alpha, Tm2, tsr, twf, Unc-115a, Unc-115b

Genes annotated directly: enables, IEA (6):
cher, jbug, CG5984, Vinc, alpha-Catr, rhea

Genes annotated directly: contributes to, IBA (4):
- Arp2 (Actin-related protein 2)
- Arp3 (Actin-related protein 3)
- Arpc3A (Actin-related protein 2/3 complex, subunit 3A)
- Arpc3B (Actin-related protein 2/3 complex, subunit 3B)

Complexes and other annotated entities (1):
- F-actin capping protein complex: enables, NAS PMID:24788460

GO term: actin filament binding
Binding to an actin filament, also known as F-actin, a helical filamentous polymer of globular G-actin subunits.
Identifier: GO:0051015
Synonyms: F-actin binding
Parent terms: is a actin binding; is a protein-containing complex binding
